CRAT
Homo sapiens, Harmonizome dataset Pathway Commons Protein-Protein Interactions

carnitine O-acetyltransferase. This gene encodes carnitine acetyltransferase (CRAT), which is a key enzyme in the metabolic pathway in mitochondria, peroxisomes and endoplasmic reticulum. CRAT catalyzes the reversible transfer of acyl groups from an acyl-CoA thioester to carnitine and regulates the ratio of acylCoA/CoA in the subcellular compartments. Two transcript variants encoding different isoforms have been found for this gene. [provided by RefSeq, Apr 2012] (NCBI Entrez Gene Database, 1384)

Link: http://www.ncbi.nlm.nih.gov/gene/1384
Set type: interacting protein
Association: protein-protein associations from low-throughput or high-throughput protein-protein interaction data
Measurement: association by data aggregation

Genes (27):
AARSD1, ACOT8, ACOX1, AGPS, CACYBP, DHRS4, ECH1, ECI2, EHHADH, GNPAT, GSTK1, HSD17B4, HSDL2, LONP2, MLF1, MLF2, NEDD8, NUDCD3, PECR, PEX10, PEX12, PEX13, PEX14, PEX2, PEX5,
SUMO1, TYSND1
